# Joubert Syndrome

Organism: Homo sapiens
Source: Enrichr library GeDiPNet 2023
Set type: genes associated with a disease
Resource: http://gedipnet.bicnirrh.res.in/

Genes (28):
ARFGEF1, TCTN1, CEP41, KATNIP, TCTN3, PDE6D, CPLANE1, MICALL2, B9D1, COPS5, TRIM37, MKS1, CEP290, LPO, CSPP1, TMEM231, AHI1, HVCN1, TMEM67, INPP5E, CEP104, KIAA0586, TMEM216, SLC30A7, ARL3,
HYLS1, TMEM138, TCTN2
